Organism: Xenopus laevis
Source: Gene Ontology annotations
Aspect: biological process
Evidence codes: IMP mutant phenotype

Genes annotated directly (1):
- ctnnb1.L (catenin beta 1 L homeolog): acts upstream of or within, IMP PMID:9473323

GO term: negative regulation of chondrocyte differentiation
Any process that stops, prevents, or reduces the frequency, rate or extent of chondrocyte differentiation.
Identifier: GO:0032331
Synonyms: down regulation of chondrocyte differentiation; down-regulation of chondrocyte differentiation; downregulation of chondrocyte differentiation
Parent terms: is a regulation of chondrocyte differentiation; is a negative regulation of cell differentiation; is a negative regulation of cartilage development
Regulates: negatively regulates chondrocyte differentiation
